ZNF22 human tf ARCHS4 coexpression
Homo sapiens, Enrichr library ARCHS4 TFs Coexp

Set type: genes whose expression correlates most with the named gene across public RNA-seq samples
Resource: http://amp.pharm.mssm.edu/archs4

Genes (299):
ABRACL, AC013262.1, AC022182.2, ACP1, ACTL6A, ACYP1, AK6, ANAPC13, ANAPC15, ANKRD36BP1, APEX1, ASF1A, ATP5F1C, ATP5MK, ATP5PO, ATP6V1G1, BARD1, BCAT1, BCCIP, BEX3, BTF3L4, BUB3, C11orf58, C1orf174, C2orf68,
C6orf62, CALM2, CAPZA2, CASP2, CCDC138, CCNG1, CCT8, CD200, CDC123, CDC26, CDCA7L, CENPK, CENPU, CEP70, CETN3, CKS1B, CKS2, CLNS1A, CNBP, CNOT7, CNOT9, COA1, COA3, COMMD3, COPS4,
COPS8, COX16, CRIPTO, CRIPTO3, CSTF1, CWC15, DARS1, DCAF13, DCLRE1C, DCUN1D1, DEPDC1B, DEPDC4, DERL2, DGUOK, DNAJC19, DPH6, DPY30, DTWD1, EAPP, EEF1E1, EIF1AY, EIF2S1, EIF4E, EIF4EP2, ENY2,
ERVMER34-1, ETFRF1, EXOSC7, EXOSC8, EXTL2, FANCL, FARSB, FKBP3, FRG1HP, GEMIN2, GGCT, GINS2, GLMN, GMNN, GNAQP1, GTF2A2, GTF3C6, H3-3B, HAT1, HAUS1, HELLS, HIBCH, HIKESHI, HMGB1, HMGN3,
HNRNPA1, HNRNPDL, HNRNPH1, HPF1, HSPE1, HSPE1-MOB4, IDH1, IFT52, ILF2, ING3, ISCA2, KATNBL1, KLHL23, L3MBTL3, LDHB, LRRC75A, LSM12, LSM3, LSM5, LSM6, MAD2L1, MAGOHB, MAPK1IP1L, MDH1, METTL5,
MOB4, MORF4L1, MRPL13, MRPL16, MRPL32, MRPL39, MRPL42, MRPL50, MRPS14, MRPS17, MRPS18C, MRPS21, MRPS28, NAE1, NANOG, NBDY, NDUFA6, NDUFAF4, NDUFAF6, NDUFB3, NDUFB6, NDUFS5, NDUFV2P1, NFYB, NHP2,
NIFK, NOP10, NOP58, NPFFR2, NPM1, NPM1P33, NR6A1, NUDT15, NUP35, NUP37, NUTF2, NXT2, OBI1, OSTC, PAIP2, PAK1IP1, PAN3, PARPBP, PCLAF, PCNP, PDHB, PEX3, PFDN4, POLR2G, POLR2K,
POLR3G, POMP, PPA2, PPIL3, PPIL4, PRDX3, PRKRA, PRPF40A, PSMA2, PSMA3, PSMA4, PSMA6, PSMB1, PSMB5, PSMB6, PSMC1P1, PSMD14, PWP1, PYURF, RAMAC, RAN, RBIS, RBMX, RBX1, RFC4,
RNF103-CHMP3, RO60, RP11-104D3.2, RP11-111F16.2, RP11-1G11.2, RP11-217O12.1, RP11-240B13.2, RP11-255H23.2, RP4-635E18.9, RPA3, RPE, RPL15, RPL39L, RPL3P2, RPL5, RPL7, RPP30, RSL24D1, SAAL1, SARNP, SDHAF3, SEM1, SEPTIN7, SERF1A, SINHCAF,
SKA2, SKP1, SLC30A2, SLF1, SMAD1, SMIM20, SMIM30, SMN1, SMN2, SMU1, SNRPA1, SNRPB2, SNRPC, SNRPD1, SNRPD2, SNRPE, SNRPF, SNRPG, SNU13, SOCS2, SPCS2, SPDYE21, SRP14, SRP19, SRP9,
SRSF3, SRSF7, SS18L2, SSB, SSBP1, SSBP2, STMP1, SUB1, SUMO1, SUMO2, SYNJ2BP-COX16, TAF9, TASP1, TATDN1, TBPL1, TCEAL8, TERF1, THYN1, TIMM10, TIMM21, TIPIN, TMEM126B, TMEM14B, TMEM14C, TMEM216,
TMEM258, TMX1, TOMM5, TRIM59, TRNT1, TSN, UBE2N, UBE2V2, UCHL3, USP44, VDAC3, VPS45, VRK1, WDR12, YAE1, ZCCHC7, ZNF141, ZNF195, ZNF429, ZNF43, ZNF626, ZNF660, ZNF714, ZNF738
